Organism: Mus musculus
Source: Enrichr library WikiPathways 2024 Mouse
Set type: genes taking part in a curated pathway
Resource: https://www.wikipathways.org/

Genes (16):
- Aifm1 (apoptosis-inducing factor, mitochondrion-associated 1)
- Apaf1 (apoptotic peptidase activating factor 1)
- Bid (BH3 interacting domain death agonist)
- Casp2 (caspase 2)
- Casp3 (caspase 3)
- Casp6 (caspase 6)
- Casp7 (caspase 7)
- Casp8 (caspase 8)
- Casp9 (caspase 9)
- Fas (Fas cell surface death receptor)
- Hspa1a (heat shock protein family A (Hsp70) member 1A)
- Map3k1 (mitogen-activated protein kinase kinase kinase 1)
- Mapk10 (mitogen-activated protein kinase 10)
- Nfkb1 (nuclear factor of kappa light polypeptide gene enhancer in B cells 1, p105)
- Ripk1 (receptor (TNFRSF)-interacting serine-threonine kinase 1)
- Tnfrsf1a (tumor necrosis factor receptor superfamily, member 1a)

Gene list: Apoptosis Modulation By HSP70 WP166
